GO term: ATPase inhibitor activity
Species: Saccharomyces cerevisiae S288C
Database: Gene Ontology annotations
Description: Binds to and stops, prevents or reduces an ATP hydrolysis activity.
Identifier: GO:0042030
Synonyms: adenosinetriphosphatase inhibitor
Parent terms: is a molecular function inhibitor activity
Child terms with annotated genes: RNA helicase inhibitor activity (1)
Aspect: molecular function
Evidence codes: IDA direct assay; IEA electronic annotation; IMP mutant phenotype

Genes annotated directly (8):
- ECM29 (Ecm29p): enables, IMP PMID:23995839
- STF1 (ATPase-binding protein): enables, IEA
- DMC1 (recombinase DMC1): enables, IDA (has input SRS2) PMID:30301803
- NSE5 (Smc5-Smc6 complex subunit NSE5): enables, IDA (has input SGD:S000217717) PMID:34191293
- INH1 (ATPase inhibitor): enables, IDA (has input proton-transporting ATP synthase complex) PMID:15294286; IEA
- STI1 (Hsp90 cochaperone STI1): enables, IDA PMID:21170051; IEA
- KRE29 (Smc5-Smc6 complex subunit KRE29): enables, IDA (has input SGD:S000217717) PMID:34191293
- IST1 (Ist1p): enables, IDA (part of late endosome to vacuole transport via multivesicular body sorting pathway; has input VPS4) PMID:18032582; IMP (part of endosome to plasma membrane protein transport; occurs in endosome; has input CDC48) PMID:36125415

Further genes annotated to more specific terms (1):
YRA1
